# autosomal recessive brain small vessel disease 2B

Organism: Xenopus tropicalis
Source: Alliance of Genome Resources disease annotations
Evidence codes: IEA electronic annotation

A brain small vessel disease characterized by the onset of neurologic abnormalities in infancy or the first years of life, including global developmental delay, impaired intellectual development with poor or absent speech, seizures, and spastic quadriplegia that has material basis in homozygous or compound heterozygous mutation in the COL4A2 gene on chromosome 13q34.

Associated genes (1):
- col4a2 (collagen, type IV, alpha 2): implicated via orthology, IEA based on COL4A2 (Hsa)

Identifier: DOID:0061233
Synonyms: BSVD2B
Parent terms: is a autosomal recessive disease; is a brain small vessel disease
